Organism: Homo sapiens
Source: miEAA, miRTarBase mature

microRNAs (26):
hsa-miR-124-3p, hsa-miR-1279, hsa-miR-196a-5p, hsa-miR-196b-5p, hsa-miR-302c-5p, hsa-miR-3143, hsa-miR-32-3p, hsa-miR-331-5p, hsa-miR-3613-5p, hsa-miR-3927-3p, hsa-miR-409-3p, hsa-miR-4650-3p, hsa-miR-4773, hsa-miR-4775, hsa-miR-543, hsa-miR-548a-3p, hsa-miR-548ar-3p, hsa-miR-548az-3p, hsa-miR-548e-3p, hsa-miR-548f-3p, hsa-miR-5582-3p, hsa-miR-5591-3p, hsa-miR-567, hsa-miR-6509-5p, hsa-miR-660-5p,
hsa-miR-6831-5p

microRNA set: MED10
